Organism: Danio rerio
Source: Gene Ontology annotations
Aspect: cellular component
Evidence codes: IBA biological aspect of ancestor; IEA electronic annotation

Genes annotated directly (3):
- lamc3: part of, IEA
- lama2: part of, IEA
- si:ch211-158d24.2 (si:ch211-158d24.2): part of, IBA; IEA

Genes annotated directly: part of, IBA (6):
si:ch211-241e1.3 lama3 lamb4 lamb2 lamb2l lamb1b

Further genes annotated to more specific terms (1):
lama5

GO term: laminin trimer
A large, extracellular glycoprotein complex composed of three different polypeptide chains, alpha, beta and gamma. Provides an integral part of the structural scaffolding of basement membranes.
Identifier: GO:0043256
Parent terms: is a extracellular protein-containing complex; part of laminin network
Child terms with annotated genes: laminin-511 trimer (1); laminin-521 trimer (1); laminin-522 trimer (1); laminin-523 trimer (1)
